Organism: Mus musculus
Source: miEAA, miRTarBase mature

microRNAs (1):
mmu-miR-9-5p

microRNA set: Slc9a1
